Organism: Mus musculus
Source: MSigDB 2026.2.Mm, Mammalian Phenotype Ontology

Members (13):
Cdk5rap1, Clpp, Ecsit, Gdap1, Mettl15, Mrps12, Mss51, Mterf2, Opa1, Pdss2, Pten, Sucla2, Ubiad1

Gene set: MP_INCREASED_MITOCHONDRIAL_DNA_CONTENT
greater than expected amount of DNA contained within the mitochondria of a mammalian cell
Exact source: MP:0030937
